GO term: ATPase binding
Species: Canis lupus familiaris
Database: Gene Ontology annotations
Description: Binding to an ATPase, any enzyme that catalyzes the hydrolysis of ATP.
Identifier: GO:0051117
Parent terms: is a enzyme binding
Aspect: molecular function
Evidence codes: IBA biological aspect of ancestor; IEA electronic annotation; IPI physical interaction

Genes annotated directly (1):
- TRIP11 (thyroid hormone receptor interactor 11): enables, IPI with UniProtKB:Q9XST4 (occurs in endoplasmic reticulum membrane) PMID:17000876

Genes annotated directly: enables, IEA (45):
ABCA1, ANK1, ATP1B1, ATP5IF1, ATP6V0A1, ATP6V1G1, ATP6V1G3, CAV1, CHMP4A, DBNDD2, DNAJB1, DNAJC10, ESR1, EZR, FBL, FXYD3, FXYD4, HRC, LCK, NCSTN, NKD2, NOP58, NR1H2, NUFIP1, PEX19,
PKD2, PPP3CA, PSEN1, PTPN3, RALA, RALB, RDX, RUVBL1, RUVBL2, SELENOS, SLC26A9, SLC2A13, SNTA1, TMEM106B, TMTC4, TUNAR, USP25, VCPKMT, WFS1, ZNHIT6

Genes annotated directly: enables, IBA; IEA (4):
ATP6V0A2, ATP6V0A4, CLPP, TCIRG1
